Glycinergic acs, Retina
Macaca fascicularis, singleCellBase

Subtypes: A8, bistratified small-field AC; AII, bistratified; Vglut3-AC
Papers: Molecular Classification and Comparative Taxonomics of Foveal and Peripheral Cells in Primate Retina
Tissue: Retina

Markers, PMID 30712875 (1):
SYT2

Markers, PMID 30712875 (1):
CALB2

Markers, PMID 30712875 (1):
SLC17A8
